Gene list: DIAMIDE CTD 00005785
Species: Homo sapiens
Database: Enrichr library DSigDB
Set type: genes related to a drug: targets, kinase assay hits, perturbation signatures and literature links
Resource: http://tanlab.ucdenver.edu/DSigDB/DSigDBv1.0/

Genes (19):
- ATP7A (ATPase copper transporting alpha)
- ATP7B (ATPase copper transporting beta)
- CBX1 (chromobox 1)
- CFTR (CF transmembrane conductance regulator)
- CLU (clusterin)
- EHMT2 (euchromatic histone lysine methyltransferase 2)
- HMOX1 (heme oxygenase 1)
- MAPT (microtubule associated protein tau)
- MPHOSPH8 (M-phase phosphoprotein 8)
- MTOR (mechanistic target of rapamycin kinase)
- OGG1 (8-oxoguanine DNA glycosylase)
- RFK (riboflavin kinase)
- RGS4 (regulator of G protein signaling 4)
- RPS6KB1 (ribosomal protein S6 kinase B1)
- RPTOR (regulatory associated protein of MTOR complex 1)
- SOD2 (superoxide dismutase 2)
- STAT3 (signal transducer and activator of transcription 3)
- TP53 (tumor protein p53)
- VDR (vitamin D receptor)
